Organism: Mus musculus
Source: Mouse Genome Informatics, Mammalian Phenotype annotations of single-gene genotypes

Genes whose perturbation gives this phenotype (10):
- Erbb2 (erb-b2 receptor tyrosine kinase 2): Erbb2<tm1Haus>/Erbb2<tm1Haus> PMID:7477377
- Csde1 (cold shock domain containing E1, RNA binding): Csde1<tm1Fda>/Csde1<tm1Fda> PMID:28386023
- Cited2 (Cbp/p300-interacting transactivator, with Glu/Asp-rich carboxy-terminal domain, 2): Cited2<tm1Jpmb>/Cited2<tm1Jpmb> PMID:15750185
- Nfatc1 (nuclear factor of activated T cells, cytoplasmic, calcineurin dependent 1): Nfatc1<tm1Glm>/Nfatc1<tm1Glm> PMID:21597012
- Erbb4 (erb-b2 receptor tyrosine kinase 4): Erbb4<tm1Grl>/Erbb4<tm1Grl> PMID:7477376
- Adam19 (ADAM metallopeptidase domain 19): Adam19<tm1Asf>/Adam19<tm1Asf> PMID:14975714
- Vcan (versican): Vcan<tm2Hwat>/Vcan<tm2Hwat> PMID:22692047
- Tbx2 (T-box 2): Tbx2<tm1Pa>/Tbx2<tm1Pa> PMID:15459098
- Snai2 (snail family zinc finger 2): Snai2<tm1Grid>/Snai2<tm1Grid> PMID:18663143
- Pdpn (podoplanin): Pdpn<tm1Acgg>/Pdpn<tm1Acgg> PMID:18265012

Further genes annotated to more specific terms (8):
Chd7, Creld1, Ece1, Epha3, Erbb3, Rbm24, Shc1, Wnt4

Phenotype: decreased atrioventricular cushion size
smaller than normal mounds of embryonic connective tissue that bulge into the fetal atrioventricular canal
Identifier: MP:0000301
Synonyms: reduced atrioventricular cushion size
Parent terms: is a abnormal atrioventricular cushion morphology
Child terms with annotated genes: thin atrioventricular cushion (2); atrioventricular cushion hypoplasia (6)
